regulation of type B pancreatic cell proliferation
Gallus gallus, Gene Ontology annotations

Any process that modulates the frequency, rate or extent of type B pancreatic cell proliferation.

Identifier: GO:0061469
Parent terms: is a regulation of epithelial cell proliferation
Regulates: regulates type B pancreatic cell proliferation
Child terms with annotated genes: positive regulation of type B pancreatic cell proliferation (1)
Aspect: biological process
Evidence codes: IEA electronic annotation

Genes annotated directly (2):
- SGPP2 (sphingosine-1-phosphate phosphatase 2): involved in, IEA
- NR1D1 (nuclear receptor subfamily 1 group D member 1): involved in, IEA

Further genes annotated to more specific terms (1):
PTPRN
